# mRNA decay by 5' to 3' exoribonuclease

Organism: Homo sapiens
Source: miEAA, miRPathDB Reactome mature

microRNAs (4):
hsa-miR-152-3p, hsa-miR-22-3p, hsa-miR-3158-3p, hsa-miR-92a-3p
